Disease: Perrault syndrome type 2
Species: Homo sapiens
Database: Orphanet rare diseases and associated genes
Description: A form of Perrault syndrome characterized by sensorineural, generally bilateral, prelingual, progressive and sometimes asymmetric hearing loss, primary ovarian dysgenesis in females and neurological features of variable severity including cerebellar dysfunction/athrophy with ataxia, intellectual disability, neuropathy and behavioral symptoms. Additional clinical features may involve developmental delay, muscular and renal manifestations.
Identifier: ORPHA:642976
Parent terms: is a Perrault syndrome

Associated genes (9):
- CLPP (caseinolytic mitochondrial matrix peptidase proteolytic subunit): disease-causing germline mutation(s), PMID:23541340
- ERAL1 (Era like 12S mitochondrial rRNA chaperone 1): disease-causing germline mutation(s), PMID:26970254
- GGPS1 (geranylgeranyl diphosphate synthase 1): disease-causing germline mutation(s), PMID:32403198
- HARS2 (histidyl-tRNA synthetase 2, mitochondrial): disease-causing germline mutation(s), PMID:21464306
- HSD17B4 (hydroxysteroid 17-beta dehydrogenase 4): disease-causing germline mutation(s), PMID:20673864
- LARS2 (leucyl-tRNA synthetase 2, mitochondrial): disease-causing germline mutation(s), PMID:23541342
- PRORP (protein only RNase P catalytic subunit): disease-causing germline mutation(s) (loss of function), PMID:34715011
- RMND1 (required for meiotic nuclear division 1 homolog): disease-causing germline mutation(s), PMID:34338890
- TWNK (twinkle mtDNA helicase): disease-causing germline mutation(s), PMID:25355836
